Organism: Homo sapiens
Source: Gene Ontology annotations
Aspect: biological process
Evidence codes: IDA direct assay; IMP mutant phenotype; ISS sequence or structural similarity; NAS non-traceable author statement

Genes annotated directly (11):
- IRAK1: involved in, NAS PMID:38605168
- CDK12: involved in, IMP PMID:19651820
- TRIB1 (tribbles pseudokinase 1): involved in, IDA PMID:15299019
- IRAK4: involved in, NAS PMID:38605168
- MYD88 (MYD88 innate immune signal transduction adaptor): involved in, NAS PMID:38605168
- TRIB3 (tribbles pseudokinase 3): involved in, IDA PMID:15299019
- IRAK2: involved in, NAS PMID:38605168
- HGS: involved in, IMP PMID:17714434
- TRIB2 (tribbles pseudokinase 2): involved in, ISS
- TSG101 (tumor susceptibility 101): involved in, IMP PMID:17714434
- KSR1: involved in, ISS

Shown not to apply (2):
- FGF16 (fibroblast growth factor 16): involved in, IDA PMID:16756958
- SNF8 (SNF8 subunit of ESCRT-II): involved in, IMP PMID:17714434

Complexes and other annotated entities (1):
- Myddosome core complex: involved in, NAS PMID:38605168

Further genes annotated to more specific terms (47):
PIK3R5, PDGFRB, FGF18, PDGFB, PIK3CG, PIK3R6, FGFR1, TRAF2, PAQR3, STK38, MAP3K4, PTPN1, ELANE, FLT3, NEK10, MAP3K7, MAPK8IP1, NPPA, SASH1, PTPRJ, CRIPTO, MST1R, EZH2, AGT, HIPK3,
FGF1, RASGRP1, DUSP7, AIDA, FGF2, TAOK3, ERBB2, DEFB114, TPD52L1, PTPN22, S100A12, ADIPOQ, TENM1, CDK5RAP3, CD300A, FLT1, PDCD10, PDCD4, TLR6, LYN, DNAJA1, RGS14

GO term: regulation of MAP kinase activity
Any process that modulates the frequency, rate or extent of MAP kinase activity.
Identifier: GO:0043405
Synonyms: Regulation of MAPK activity; regulation of mitogen activated protein kinase activity; regulation of mitogen-activated protein kinase activity
Parent terms: is a regulation of protein serine/threonine kinase activity
Child terms with annotated genes: positive regulation of MAP kinase activity (28); negative regulation of MAP kinase activity (19); regulation of JUN kinase activity (13)
